ZNHIT3 (Homo sapiens): relations recorded in curated interaction databases

ZNHIT3 interacts with ANAPC15 (BioGRID) [PMID 33961781]; APEX1 (BioGRID) [PMID 28986522]; CEP55 (BioGRID) [PMID 35831314]; CKAP5 (IntAct/BioGRID) [PMID 26496610]; COLGALT1 (BioGRID) [PMID 35831314]; CSNK2A2 (BioGRID) [PMID 21988832]; ESR1 (IntAct) [PMID 21182203]; ESR2 (BioGRID) [PMID 11500849]; FBL (BioGRID) [PMID 26186194, 33961781]; FCMR (IntAct/BioGRID) [PMID 20211142]; GAGE2D (BioGRID) [PMID 33961781]; GAGE8 (BioGRID) [PMID 33961781]; HECTD1 (BioGRID) [PMID 26186194]; HNF4A (BioGRID/HPRD) [PMID 11916906]; JPH3 (BioGRID) [PMID 33961781]; KRT10 (BioGRID) [PMID 7776974]; LLGL2 (IntAct/BioGRID) [PMID 26496610]; MAX (BioGRID) [PMID 33298911]; MBNL1 (IntAct/BioGRID) [PMID 21988832]; MEIS2 (IntAct/BioGRID) [PMID 20211142]; MOV10 (BioGRID) [PMID 22658674]; MYCN (BioGRID) [PMID 35013218]; NOP58 (BioGRID) [PMID 25404746, 35271311]; NUFIP1 (IntAct/BioGRID) [PMID 25170085, 25404746, 26186194, 27594683, 28514442, 28561026 and 2 more]; NUFIP2 (BioGRID) [PMID 29395067].
ZNHIT3 interacts with PBX3 (IntAct/BioGRID) [PMID 20211142]; PITX2 (IntAct/BioGRID) [PMID 20211142]; PPARG (BioGRID) [PMID 11500849, 19596656]; PRPF19 (BioGRID) [PMID 28561026]; PRPF31 (BioGRID) [PMID 26275778]; RALA (IntAct/BioGRID) [PMID 26496610]; RBMS2 (BioGRID) [PMID 33961781]; RC3H2 (BioGRID) [PMID 30209976]; RNU4-1 (BioGRID) [PMID 26275778]; RUVBL1 (IntAct/BioGRID) [PMID 28514442, 33961781]; RXRA (HPRD) [PMID 7776974]; SERF2 (BioGRID) [PMID 33961781]; SNU13 (BioGRID) [PMID 25404746, 27594683]; SPANXN2 (BioGRID) [PMID 33961781]; SRPK3 (BioGRID) [PMID 33961781]; THRB (HPRD) [PMID 7776974]; TNIP2 (BioGRID) [PMID 27609421]; TRIM25 (BioGRID) [PMID 29117863]; USP11 (BioGRID) [PMID 28561026]; XPO1 (BioGRID) [PMID 26673895]; XRCC3 (IntAct/BioGRID) [PMID 20211142]; ZC3H18 (IntAct) [PMID 29298432]; ZCCHC10 (BioGRID) [PMID 33961781]; ZNF24 (IntAct/BioGRID) [PMID 20211142]; ZNF324B (IntAct/BioGRID) [PMID 28514442, 33961781].
ZNHIT3 interacts with ZNHIT6 (BioGRID) [PMID 25404746].